Organism: Homo sapiens
Source: Enrichr library DisGeNET
Set type: genes associated with a disease
Resource: https://www.disgenet.org

Genes (239):
ACKR3, ACTB, ADCY1, ADCYAP1, ADCYAP1R1, ADIPOR1, ADRA1A, ADRA2B, AGT, AHR, AIP, ALB, AMH, APOB, APRT, AR, AVP, B2M, BDNF, BGLAP, BRD2, BRS3, CALM2, CALM3, CAMKMT,
CAT, CCNB1, CCND1, CDK2, CDKN1B, CDKN2A, CDKN2B, CDKN2C, CENPE, CFI, CGB5, CGB8, CHGB, CIB1, CLU, CNP, CNTF, COMT, CPE, CRH, CRHR1, CRHR2, CRP, CRY1, CSH1,
CSH2, CSHL1, CST8, CXCR6, DCLK3, DCTN6, DICER1, DIO2, DLK1, DNASE1, DRD4, DUSP2, E2F1, EDNRA, ENO1, EPHB2, EPS8, ERGIC2, ESR1, FABP3, FGF13, FGFR1, FMR1, FOXL2, FSHR,
GAPDH, GATA2, GDE1, GFRA3, GH1, GH2, GHR, GHRH, GHRHR, GHS, GHSR, GLI2, GNAS, GNE, GPR101, GPR42, GTPBP4, HCAR3, HDAC2, HESX1, HGH1, HLCS, HMBS, HMGA1, HMGA1P7,
HMGA2, HNF1A, HOXA10, HSP90AA1, HSP90AB1, HTR2A, IFI27, IGF1, IGF1R, IGF2, IGFBP1, IGFBP3, IGFBP7, IL11, IL1A, IL1B, IL2, IL5, IL6, IL7, IRF6, ISL1, KISS1R, KL, KLF6,
KLK1, KLK3, KRIT1, KRT31, LEPR, LEPROT, LHB, LHCGR, LHX4, LINC02210-CRHR1, LPAR2, LRPPRC, MALAT1, MAPK1, MC2R, MEN1, MIF, MIR130B, MIR141, MIR143, MIR150, MIR15A, MIR16-1, MIR7-3HG, MSMB,
MZB1, NAPSA, NDUFAB1, NEU1, NEURL1, NEUROG2, NPTX2, NR0B1, NR3C1, NR3C2, NR5A1, NRP2, NTRK1, NTRK2, OXT, PAICS, PAM, PAX7, PDLIM5, PIK3CA, PIK3CB, PIK3CD, PIK3CG, PITX1, PITX2,
PLAAT4, POMC, POTEF, POU1F1, POU4F2, PPARG, PRDX2, PREB, PRL, PRLHR, PRLR, PROKR2, PROP1, PSMD9, PSMG1, PTEN, PYGM, RAF1, REG1A, REM1, RET, RIMS2, S100A10, SCT, SDHB,
SDS, SFPQ, SIX3, SLC20A1, SLC22A1, SLC35G1, SOD1, SOX2, SPAG8, SRC, SRCIN1, SSTR4, SSTR5, STAT3, TH, THBS2, TICAM2, TMED7, TMED7-TICAM2, TP53, TRH, TRHR, TSHB, TSPY10, TSPY3,
TSPY4, UBC, UCN3, VEGFA, VIP, VIPR1, VIPR2, YWHAZ, ZACN, ZBTB7A, ZHX2, ZNF292, ZNF654, ZNRD2

Gene list: Pituitary Diseases
